GO term: vacuolar proton-transporting V-type ATPase complex assembly
Species: Canis lupus familiaris
Database: Gene Ontology annotations
Description: The aggregation, arrangement and bonding together of a vacuolar proton-transporting V-type ATPase complex, proton-transporting two-sector ATPase complex that couples ATP hydrolysis to the transport of protons across the vacuolar membrane.
Identifier: GO:0070072
Parent terms: is a proton-transporting V-type ATPase complex assembly
Aspect: biological process
Evidence codes: IBA biological aspect of ancestor; IEA electronic annotation

Genes annotated directly (4):
- TM9SF4 (transmembrane 9 superfamily member 4): involved in, IEA
- VMA12 (vacuolar ATPase assembly factor VMA12): involved in, IEA
- VMA21 (vacuolar ATPase assembly factor VMA21): involved in, IEA; IBA
- VMA22 (vacuolar ATPase assembly factor VMA22): involved in, IEA
